Organism: Schizosaccharomyces pombe
Source: PomBase single-locus phenotype annotations

Genes whose perturbation gives this phenotype (7):
- cpc2 (40S ribosomal protein RACK1): cpc2delta (deletion, Other) PMID:11263963
- pck2 (protein kinase C Pck2): pck2delta (deletion, Other) PMID:11263963
- nap1 (histone H2A-H2B chaperone Nap1): nap1delta (deletion, cell growth assay) PMID:18474252
- clp1 (Cdc14 family protein phosphatase Clp1): clp1-6A-b (amino_acid_mutation, Not assayed or wild type, cell growth assay) PMID:18951025; clp1delta (deletion, cell growth assay) PMID:18951025; clp1-C286S (amino_acid_mutation, Not assayed or wild type, cell growth assay) PMID:18951025
- atf1 (Atf-CREB family transcription factor Atf1): atf1delta (deletion, cell growth assay) PMID:11460168
- nak1 (PAK-like kinase Nak1): nak1-orb6 (fusion_or_chimera, Ectopic, cell growth assay) PMID:20805322
- sec3 (exocyst complex subunit Sec3): sec3-913 (amino_acid_mutation, Not assayed or wild type, cell growth assay) PMID:22891673

Phenotype: sensitive to latrunculin B
A phenotype observed in the vegetative growth phase of the life cycle in which cells show increased sensitivity to latrunculin B. Cells stop growing (and may die) at a concentration of latrunculin B that allows wild type cells to grow.
Identifier: FYPO:0002526
Synonyms: hypersensitive to latrunculin B; sensitive to LatB; sensitive to latrunculin B during vegetative growth
Parent terms: is a increased sensitivity to chemical during vegetative growth
